negative regulation of epithelial to mesenchymal transition
Xenopus laevis, Gene Ontology annotations

Any process that decreases the rate, frequency, or extent of epithelial to mesenchymal transition. Epithelial to mesenchymal transition where an epithelial cell loses apical/basolateral polarity, severs intercellular adhesive junctions, degrades basement membrane components and becomes a migratory mesenchymal cell.

Identifier: GO:0010719
Parent terms: is a regulation of epithelial to mesenchymal transition; is a negative regulation of cell differentiation; is a negative regulation of multicellular organismal process
Regulates: negatively regulates epithelial to mesenchymal transition
Aspect: biological process
Evidence codes: IEA electronic annotation; ISS sequence or structural similarity

Genes annotated directly (4):
- gsk3b.L (glycogen synthase kinase 3 beta L homeolog): acts upstream of or within, ISS
- spsb3.L (splA/ryanodine receptor domain and SOCS box containing 3 L homeolog): acts upstream of or within, ISS
- sdhaf2.L (succinate dehydrogenase complex assembly factor 2 L homeolog): acts upstream of or within, IEA
- sdhaf2.S (succinate dehydrogenase complex assembly factor 2 S homeolog): acts upstream of or within, IEA
